abnormality of the intestine
Homo sapiens, Harmonizome dataset GWASdb SNP-Phenotype Associations

An abnormality of the intestine. The closely related term enteropathy is used to refer to any disease of the intestine. (Human Phenotype Ontology, HP_0002242)

Link: http://jjwanglab.org/gwasdb/gwasdb2/gwasdb2/go_trait/HP:0002242
Set type: phenotype
Association: gene-phenotype associations by manual GWAS curation
Measurement: genetic association by data aggregation from genome-wide association and other genetic association studies

Genes (578):
NOD2, IL23R, IL33R, CCHCR1, ATG16L1, CARD9, IL18RAP, SLC9A4, IL18R1, PSCA, ZMIZ1, SNX20, SMAD7, TNFSF15, PUS10, MST1, APEH, NKX2-3, SLC9A2, UBE2L3, SBNO2, OTUD3, LACC1, CARINH, FCGR2A,
BSN, INAVA, IL1R1, RTEL1, SMAD3, THADA, RET, GPR65, CCNY, BTNL2, IL36R, NR5A2, SEMA6A, GNA12, CSGALNACT2, KSR1, SP140, PLCL1, RASGEF1A, IFNGR2, PTPN2, GFRA1, FUT2, DENND1B, STAT3,
ZGPAT, AMT, CDKAL1, JAZF1, LOC285626, SCAMP3, POU2AF3, IL10, CEP43, TYK2, CT83, MAML2, DSCAM, GSDMB, BANK1, POU2AF2, ATG16L2, NFKB1, TTL, ANKRD55, DAP, RNASET2, TMEM258, CLN3, KIR2DS4,
CACNA2D1, GCKR, ERAP2, LSP1, FRMD4A, LAMA5, PPP5C, RSPO3, POLD3, TNFSF8, KIF21B, SCUBE1, DNMT3A, ITLN1, PTGIR, GPR35, ESRRG, IL2RA, TAP1, BACH2, PARK7, CPEB4, RHPN2, SCN3A, CNTN5,
ATXN1, ZNF365, SLC22A23, PER3, MACROD2, SORCS1, SLC22A3, ELF1, CHD9, TEX9, CDH1, MLN, SFMBT1, LY6K, NKD1, NRG1, SLAIN2, SLC26A9, MLPH, MYNN, TCF4, ZFP90, CAVIN1, SKAP2, CYLD,
DAG1, IL7R, IL17REL, JAK2, C1orf21, CCND2, WHRN, NPAS3, LAMC1, TCTA, GREM1, NRAD1, ABHD1, OSBPL3, C1orf141, SLC22A4, HLA-DQB1, NOTCH1, LYRM4, RHOA, TBX3, FCHSD2, EYS, NICN1, IL26,
BCAS3, LOC100288181, CD244, LY6D, PSORS1C3, ADAD1, HSPA12A, GRK5, TSBP1, USP4, PAK6, SLC35D1, HDAC9, CACNA2D3, APBB1IP, TACC2, LOC285484, BBX, DCBLD1, CIITA, TPH2, NELL1, ITGA9, BSN-DT, HLA-DOB,
TRPM3, DNAI4, GNG4, CDC42SE2, WDR27, CAMK2G, SYNJ2, LDLRAD3, IL3, MYH16, CALCR, ABLIM1, CARD8, MALRD1, SATB2, LINC00303, SLC51A, RAPGEF5, TAB1, TMEM47, MIER1, RAPGEF6, IQCB1, ACSL6, RUFY4,
ZKSCAN1, CLPB, LAMB1, ZDHHC23, COL5A1, CELSR1, ZBTB16, ZFAND4, F11, CNTNAP2, CAPZB, CCDC169, GPSM3, LOC728637, SMAD6, RUNX3, HCN1, SDR9C7, CIBAR2, ANKRD44, ZNF664-FAM101A, FER1L5, XDH, CPS1, APP,
PTPRJ, CYRIB, TRAPPC9, KLHL32, CXCR2, TCERG1L, TRAIP, HIKESHI, MECOM, RIC1, CCDC38, FOS, TBC1D26, CAMKV, ANTXRL, RALGDS, IP6K1, SMTNL2, ATE1, AKAP13, CAPN5, SUGT1P3, NCF4, GUCY1A2, FRMD5,
PRIM2, FNIP1, SND1, ZFPM2, TTC6, SUPT3H, CACNA1C, NEDD4L, MAP2, ARFGEF1, SHLD1, EGFR, SPMIP2, GALNT1, AIG1, MDGA2, MAGI1, RYR2, ADARB2, KCNIP1, ISM1, BATF, IL1R2, BRD2, WDFY3,
MCC, MUC21, TDRD9, PLCG2, GJA8, EDAR, MST1R, UGT1A1, PRPF18, COL4A2, RADIL, MED20, ARC, PEX5L, TPK1, CHST11, FREM2, ELMO1, BMPR1B, ANKFN1, PCDH9, ADAMTSL3, NRXN3, CYP2C8, ZNF385D,
ERBB4, PXDNL, MON1A, ZNF532, COL11A2, TLE4, PRMT7, PEBP4, USP45, SMAD1, PAX2, FDPS, SLX9, RPS6KA2, CADM1, DEUP1, AOX2P, KCNJ3, ALPK3, FGF12, GRIN2B, LPA, LHPP, NRG3, SDHAF3,
PTPRD, NIPA1, RIMBP2, PCM1, ROR1, DLGAP1, RHOU, LOC643339, NOTCH4, CNTN4, LOC100505498, ASH1L, SORCS3, LILRA4, DZIP1, EPHB2, MTDH, GRM8, MLLT3, LINC00540, COL23A1, ARMC8, SOX5, MEMO1, DCLK1,
SLC39A11, TET2, CHSY3, RSU1, KAZN, LIFR, ZEB1, SPON1, SORCS2, TNXB, SEMA3F, ATRNL1, CCDC91, PTPRT, HLA-DPB2, LDB2, ASS1, NGEF, C6orf89, SRD5A3, COL13A1, CLSTN2, TFEC, EIF3E, SEZ6L,
FBLN1, DNAJC13, RIT2, TBC1D22A, VAMP3, DOP1A, PRR16, KIF13B, LIMCH1, KIAA1217, GBA3, MACROD1, KIAA1549L, ST6GALNAC3, SCHIP1, UMODL1, SERPINB11, PCDH15, AKNAD1, ABCC11, GARIN1B, CADM2, LOC339862, HS3ST4, RNF5,
FBXL13, AGPAT1, CAPN13, HPSE2, TBC1D9, TMEM132D, LOC728755, ASTN2, LAMA2, ELOVL6, GLIS3, ASPA, KCNB1, NTM, SBF2, MAD1L1, LUZP2, ATP6V1E1, IQCJ, UBE2W, MPP2, ZKSCAN2, AUTS2, BCL9, POU5F1,
SNCA, LINC01621, SLC9A9, SRGAP1, ARHGAP15, KMO, PARD3B, PADI3, SGK1, LRP5L, MTR, CFAP299, SLIT1, SEMA3E, SEMA4B, MAN2B2, ANKS1B, MGAT5B, CLOCK, LDLRAD4, CSPP1, TMEM165, SLC8A1, TRMT9B, CCDC174,
NUP160, GALNTL6, WWOX, CLIC5, SPTBN1, TOX, NKAIN3, LYN, FAM163A, PELP1, IRAK3, LINC00578, ITGB2, FRMD6, RELN, ENTREP2, ERC2, FAM111B, DCAF4, CFAP61, SGCD, UTRN, SAMD3, NXPH1, ABCC5,
OSBPL1A, KIF16B, PDZRN3, CD38, TTN, DAB1, SNAP25, MICOS10-NBL1, CTIF, FGF6, TBC1D1, TCF19, AGER, TAGAP, ROS1, ANKS1A, PDCL2, GPC6, CHD2, KAT6B, MB21D2, CCDC88C, VWA3B, IKBIP, TNC,
POGLUT2, APAF1, MYPN, TAP2, ABCA8, ZFYVE1, ARHGAP19, CLUL1, SLC2A5, GNG2, TCF3, MYO3A, VSTM4, RAB6B, SLCO1B3, SAXO6, CPM, CACHD1, TEX41, CSMD1, ZNF311, NAALADL2, CD36, BRINP3, SULF2,
MTMR3, QPCT, CFB, HSD17B7, NCKAP5, NBEA, GDPD4, RBFOX3, CCDC85A, HLA-DRA, CSF2RB, FHIT, MARCHF11, SRPK1, NRDE2, DPYSL2, LINS1, COL19A1, SLC14A2, TUBD1, HLA-DQA2, MIPEP, FERMT1, PDE8A, TEK,
HLA-C, C15orf32, PLPPR5, ARHGAP18, SPOCK1, NOS2, NPSR1, DNAH11, COL25A1, CNTNAP5, GRM5, SCUBE3, ITGB6, AGBL4, MINDY3, GRIN3A, RAB12, PPP2R2B, HLA-DQB2, ANXA11, ISX, MYO5B, WDR46, IMMP2L, SIDT1,
SLC1A2, SGCZ, DIP2B
